Organism: Danio rerio
Source: Gene Ontology annotations
Aspect: molecular function
Evidence codes: IBA biological aspect of ancestor

Genes annotated directly (1):
- cyp27c1 (cytochrome P450 family 27 subfamily C member 1): enables, IBA

GO term: all-trans retinoic acid 3,4-desaturase activity
Catalysis of the reaction: all-trans-retinoic acid + 2 H+ + O2 + 2 reduced [adrenodoxin] = all-trans-3,4-didehydro retinoic acid + 2 H2O + 2 oxidized [adrenodoxin].
Identifier: GO:0061898
Parent terms: is a oxidoreductase activity, acting on paired donors, with incorporation or reduction of molecular oxygen
